TG(20:1(11Z)/18:2(9Z,12Z)/18:4(6Z,9Z,12Z,15Z))
Homo sapiens, Harmonizome dataset HMDB Metabolites of Enzymes

Link: http://www.hmdb.ca/metabolites/HMDB50598
Set type: metabolite
Association: protein-metabolite associations by manual literature curation
Measurement: association by literature curation

Genes (34):
CD36 LIPF PNLIPRP2 MTTP SLC27A1 LIPA MOGAT2 LIPC PNPLA3 CEL APOE PNLIP MOGAT3 CES1 MGLL PLB1 APOA5 APOB CPT1B LIPG PNPLA4 CPT1A APOC3 CPT2 DGAT2
DGAT1 LPL P4HB APOA1 CETP MOGAT1 LIPE APOA4 PNLIPRP1
